# gga-miR-200a-3p

Organism: Gallus gallus
Source: miRDB v6.0
Method: targets predicted by MirTarget, scored from 50 to 100; a score above 80 is most likely real

Predicted targets, score 80 to 90 (161):
RNF38, MKX, E2F3, NCF4, ADSS1, REV3L, POMP, BRE, AAGAB, VAT1L, PRDM1, LPIN2, CCK, AP2A2, CRYAB, ZBTB42, PCDH11X, COL4A3, CEP170, AMH, ZBTB20, AGTPBP1, TTLL7, CAND2, NRP1,
RNF5, MAP3K7, NEPRO, CCSER1, SERPIND1, SPRYD7, ITGB8, KEL, PGP, HAS2, ARL4A, FYTTD1, NRXN1, MARVELD2, LYPLA1, CHKA, ULK2, RIT1, TAF12, PLA2G4EL2, PHYHIPL, PNPLA4, UBLCP1, RRP15, RUFY2,
LRRK2, ABCA9, PHKB, YAF2, MNX1, LAMA1, CLSPN, RHPN2, TRADD, SCHIP1, CHST4, SMTNL2, ELAVL2, GPRIN3, TADA2A, TOE1, RTEL1, VCL, THSD7A, NKD1, MTMR7, OTOL1, CNR1, GRB2, KAT6B,
LRCH2, DPY19L4, ATP6V1B2, GOLT1B, GAB1, SLC30A7, CYP26B1, LOC121106434, LOC107056693, VPS39, ATXN7L1, MSN, LRRTM2, LRRC7, CNTN1, SEC11A, KCTD20, CBX1, TCP11, RAB11FIP2, HIPK3, RSPH10B, C8orf37, GAS7, THRB,
WWTR1, IDNK, NF1, MMADHC, ATP6V1H, MAML1, BBS9, PDK1, PAFAH1B2, CAMSAP1, CA3, FNDC9, ZBTB21, TIAM1, TMC2, CRLF3, C9orf40, NCOA2, TNS3, ARNTL, NMNAT1, MGARP, PPIL4, GPAM, H4C35,
ABCG1, CLCN4, JAG1, H2AZ1, FAM149A, AVL9, TDRP, MAP3K13, KHDRBS2, ANKRA2, TMEM170B, EPHA5, PDGFRA, ENTREP2, LOC107049127, SLC7A11, ALB, TIAL1, SLC30A10, PPP4R2, STXBP5, MN1, SRGAP1, IFFO2, KCNS2,
ARHGAP24, MAP7D1, RIMS1, RASSF8, BIN1, ADAP2, SMAD9, REXO4, PPP2R3B, TMBIM4, WTAP

Predicted targets, score 90 to 100 (98):
CLASP2, ABL2, ELMOD1, CCDC6, SEPTIN11, PTPRG, IQSEC1, ETNK1, TCF12, GPR6, GLS2, NECAP2, MINDY3, AMPD3, SEMA6A, LHFPL6, ATXN1, GPR107, NRIP1, DNAJC13, PITX2, BRD3, BTG4, EXTL2, DENND3,
FAT3, RORA, BCLAF3, TSHZ3, SCD5, KLF12, DR1, MYH10, GPR137C, DENND5B, USP38, FAM91A1, TMEM184C, UBXN2B, CPEB3, IL17RD, TENM3, QSER1, DCUN1D3, AMFR, UPF3A, SCN2A, F13A1, POP5, SEC23A,
SPATA22, FAP, ATXN7, MIPOL1, STON1, STAG1, MBNL1, APOOL, CHP1, RECQL5, FEM1A, HMG20A, SAMD8, OSBPL11, IGSF5, PCDH9, SPRING1, DOCK4, MBNL3, MYBL1, MAP2K4, TMTC4, STX2, CREBRF, FNDC3B,
RALGPS1, ANKRD44, TGFB2, FAM168B, KIAA1958, CAMSAP2, ZEB2, LOC107049580, USP6, SUB1, DCLK1, LPP, VGLL3, OSBPL6, CCDC84, GPR146, MSANTD2, NPAS3, PPM1L, ELK4, ZEB1, FNBP1L, ERGIC1

Transcript models since retired from RefSeq, score 80 or more (254):
XM_015275322, XM_015291439, XM_015291436, XM_015289634, XM_015291782, XM_015285378, XM_015280736, XM_015290834, XM_015296375, XM_015290835, XM_414415, XM_015273987, XM_015296458, XM_015285380, XM_015285351, XM_015276480, XM_015276489, XM_015283234, XM_015287963, XM_015285375, XM_015288805, XM_015283971, XM_015289813, XM_015289631, XM_015278888,
XM_015275130, XM_015291732, XM_015278254, XM_015289811, XM_015295127, XM_004941111, XM_015288544, XM_422176, XM_015283970, XM_015284937, XM_015283967, XM_015290670, XM_004945922, XM_015294823, XM_004940501, XM_004937723, XM_004940442, XM_015284267, XM_015292248, XM_015275154, XM_429188, XM_015279485, XM_015289818, XM_015291093, XM_004938452,
XM_015284766, XM_015284942, XM_015295376, XM_004940510, XM_004936888, XM_015285382, XM_015285474, XM_015298002, XM_015280300, XM_015280309, XM_015276493, XM_015275780, XM_015289608, XM_004937725, XM_015284514, XM_015287772, XM_416699, XM_015291435, XM_015280248, XM_015290836, XM_015289067, XM_015292936, XM_004943520, XM_415449, XM_015285379,
XM_015294155, XM_015280698, XM_015284681, XM_015279862, XM_015279598, XM_015278889, XM_015297698, XM_015285356, XM_015277286, XM_015290497, XM_015288799, XM_004939641, XM_015278253, XM_015284515, XM_015279860, XM_004946741, XM_015279859, XM_015284782, XM_015295215, XM_015278248, XM_004944356, XM_015284266, XM_015298735, XM_003642056, XM_015291763,
XM_015291781, XM_415932, XM_015279853, XM_015277741, XM_015295126, XM_015296374, XM_015288709, XM_015280168, XM_015279761, XM_015280180, XM_015288813, XM_015289805, XM_015276490, XM_015291440, XM_015278246, XM_015280306, XM_004945100, XM_015280157, XM_015284771, XM_015289635, XM_015289633, XM_015284776, XM_015293331, XM_418864, XM_015284940,
XM_004936887, XM_015284765, XM_015281305, XM_015283972, XM_015284677, XM_015280166, XM_015275963, XM_015278249, XM_015284777, XM_015291661, XM_015279849, XM_015298743, XM_015287271, XM_015280307, XM_015278887, XM_004938382, XM_015284774, XM_015279856, XM_015275962, XM_003640755, XM_015285383, XM_015275156, XM_015292567, XM_015279858, XM_004949217,
XM_015285374, XM_015293455, XM_015284941, XM_015273997, XM_004938794, XM_015294156, XM_015280179, XM_015284780, XM_015291091, XM_015279855, XM_015284769, XM_015295378, XM_015281326, XM_015285376, XM_015289812, XM_015299657, XM_015289803, XM_015275967, XM_015293618, XM_015287073, XM_015284768, XM_015292715, XM_015287068, XM_015291438, XM_015283976,
XM_004940439, XM_015283974, XM_419832, XM_417330, XM_015279842, XM_004937722, XM_015279861, XM_015285381, XM_015288794, XM_015284779, XM_015291090, XM_004940502, XM_015283973, XM_015293464, XM_004940500, XM_015279854, XM_015278245, XM_004936892, XM_015290719, XM_015280154, XM_015284939, XM_015291089, XM_004940506, XM_015288296, XM_004945099,
XM_015293116, XM_015282737, XM_015278735, XM_015280167, XM_015301124, XM_015285569, XM_015278247, XM_015283975, XM_004937731, XM_015280480, XM_015285377, XM_015281323, XM_015284770, XM_015291728, XM_015288966, XM_004945923, XM_015295220, XM_015278255, XM_015280177, XM_015289814, XM_015284787, XM_015293293, XM_015288839, XM_015278767, XM_015284781,
XM_015280182, XM_015279857, XM_420401, XM_015280178, XM_015296211, XM_015294116, XM_015291092, XM_004940505, XM_015287339, XM_015284773, XM_015281325, XM_015280169, XM_015284938, XM_015284784, XM_015289804, XM_003641695, XM_015284265, XM_015283977, XM_015290354, XM_015280152, XM_015282693, XM_015289957, XM_015280165, XM_015293465, XM_004941112,
XM_015280175, XM_015284767, XM_015290718, XM_015289809
